Gene list: Might be related to retina development
Species: Homo sapiens
Database: Enrichr library Enrichr Users Contributed Lists 2020
Set type: gene lists contributed by users
Resource: https://maayanlab.cloud/Enrichr

Genes (15):
KIAA0232, LRP12, XKR4, ANKRD12, CNOT2, VPS13D, NUMA1, CHD7, PARD3, CCPG1, LRP5, KRT33A, CPNE6, PHRF1, TUBGCP3
